Organism: Homo sapiens
Source: miEAA, miRTarBase mature

microRNAs (17):
- hsa-miR-6836-3p
- hsa-miR-6882-3p
- hsa-miR-6778-3p
- hsa-miR-1304-3p
- hsa-miR-9-5p
- hsa-miR-4672
- hsa-miR-4757-5p
- hsa-miR-485-3p
- hsa-miR-6744-3p
- hsa-miR-6890-3p
- hsa-miR-539-3p
- hsa-miR-93-3p
- hsa-miR-21-5p
- hsa-miR-6791-3p
- hsa-miR-6829-3p
- hsa-miR-1247-5p
- hsa-miR-6768-5p

microRNA set: TESK2
